microRNA set: cardiac muscle cell proliferation (GO:0060038)
Species: Homo sapiens
Database: miEAA, GO Annotations indirect mature

microRNAs (122):
- hsa-miR-23b-5p
- hsa-miR-145-5p
- hsa-miR-548j-3p
- hsa-miR-200a-3p
- hsa-miR-195-5p
- hsa-miR-603
- hsa-miR-216a-3p
- hsa-miR-130b-5p
- hsa-miR-362-3p
- hsa-miR-548aq-3p
- hsa-miR-1238-3p
- hsa-miR-141-3p
- hsa-miR-6769b-3p
- hsa-miR-155-5p
- hsa-miR-196a-5p
- hsa-miR-4638-3p
- hsa-miR-15a-5p
- hsa-miR-7110-3p
- hsa-miR-545-3p
- hsa-miR-193b-3p
- hsa-let-7b-5p
- hsa-let-7g-5p
- hsa-miR-29b-3p
- hsa-miR-3613-3p
- hsa-miR-6838-5p
- hsa-miR-6780a-3p
- hsa-miR-670-3p
- hsa-miR-4753-3p
- hsa-miR-202-3p
- hsa-miR-124-3p
- hsa-let-7f-5p
- hsa-miR-27b-3p
- hsa-miR-3145-3p
- hsa-miR-422a
- hsa-miR-21-5p
- hsa-let-7e-5p
- hsa-miR-548ah-3p
- hsa-miR-8485
- hsa-miR-142-5p
- hsa-miR-335-5p
- hsa-miR-4446-5p
- hsa-miR-378f
- hsa-miR-548x-3p
- hsa-miR-6715a-3p
- hsa-miR-6128
- hsa-miR-382-3p
- hsa-miR-497-5p
- hsa-miR-98-5p
- hsa-miR-3661
- hsa-miR-5009-5p
- hsa-miR-136-3p
- hsa-miR-128-3p
- hsa-miR-7111-3p
- hsa-miR-4789-3p
- hsa-miR-148b-3p
- hsa-miR-6826-3p
- hsa-miR-582-5p
- hsa-miR-3120-3p
- hsa-miR-499a-3p
- hsa-miR-4500
- hsa-miR-378e
- hsa-miR-3941
- hsa-miR-15b-5p
- hsa-miR-3690
- hsa-miR-369-5p
- hsa-miR-6873-3p
- hsa-miR-3679-3p
- hsa-miR-6881-3p
- hsa-miR-330-3p
- hsa-miR-8058
- hsa-miR-153-5p
- hsa-let-7a-5p
- hsa-miR-218-5p
- hsa-miR-23a-5p
- hsa-miR-329-3p
- hsa-miR-96-3p
- hsa-miR-548aj-3p
- hsa-miR-137-3p
- hsa-let-7c-5p
- hsa-miR-3681-3p
- hsa-miR-548am-3p
- hsa-miR-378c
- hsa-miR-377-3p
- hsa-miR-541-5p
- hsa-miR-181a-5p
- hsa-miR-186-5p
- hsa-miR-144-3p
- hsa-miR-378i
- hsa-miR-1299
- hsa-miR-375-3p
- hsa-miR-6832-3p
- hsa-miR-196b-5p
- hsa-let-7d-5p
- hsa-miR-875-3p
- hsa-miR-7157-5p
- hsa-miR-101-3p
- hsa-miR-4310
- hsa-miR-193a-3p
- hsa-miR-148a-3p
- hsa-miR-4458
- hsa-miR-510-3p
- hsa-miR-378h
- hsa-miR-548p
- hsa-miR-548ae-3p
- hsa-miR-378b
- hsa-miR-424-5p
- hsa-miR-199a-5p
- hsa-miR-378a-3p
- hsa-miR-3183
- hsa-miR-4723-3p
- hsa-miR-631
- hsa-miR-378d
- hsa-miR-4261
- hsa-miR-499b-3p
- hsa-miR-27a-3p
- hsa-miR-6817-3p
- hsa-miR-103a-3p
- hsa-miR-513a-5p
- hsa-miR-16-5p
- hsa-let-7i-5p
- hsa-miR-619-3p
- hsa-miR-107
